GO term: positive regulation of androgen secretion
Species: Sus scrofa
Database: Gene Ontology annotations
Description: Any process that activates or increases the frequency, rate or extent of androgen secretion.
Identifier: GO:2000836
Parent terms: is a positive regulation of steroid hormone secretion; is a regulation of androgen secretion
Regulates: positively regulates androgen secretion
Aspect: biological process
Evidence codes: IEA electronic annotation

Genes annotated directly (1):
- NKX3-1 (NK3 homeobox 1): involved in, IEA
